# NONHSAG039669

Organism: Homo sapiens
Source: miEAA, NPInter precursor

microRNAs (3):
hsa-mir-191, hsa-mir-194-2, hsa-mir-30c-1
